# PMC8604334-pone.0260119.s006.xlsx-jVenn OriginalListsDOWN-ROM Down

Organism: Homo sapiens
Source: Enrichr library Rummagene signatures
Set type: gene sets mined from supplementary tables of open-access papers
Resource: https://rummagene.com/

Labelled down (16):
HLF, P2RY1, GDF7, QPRT, PLEKHH2, OSR2, FBXL22, PRND, PCDH18, NUDT6, TRIM2, FCER1A, FRMD7, CIART, CAMKK1, ZNRF3

Study: PMC8604334
